myositis
Saccharomyces cerevisiae S288C, Alliance of Genome Resources disease annotations

A myopathy characterized by muscle inflammation.

Identifier: DOID:633
Synonyms: focal myositides; Focal Myositis; Idiopathic Inflammatory Myopathies; Idiopathic Inflammatory Myopathy; Idiopathic Inflammatory Myositis; Infectious Myositides
Parent terms: is a myopathy; is a Inflammation
Child terms with annotated genes: polymyositis (2); inclusion body myositis (8); fibromyalgia (2); tendinitis (1)
Evidence codes: IEA electronic annotation

Associated genes (2):
- NPL3 (mRNA-binding protein NPL3): marker via orthology, IEA based on SRSF1 (Hsa)
- PTP1 (tyrosine protein phosphatase PTP1): implicated via orthology, IEA based on PTPN22 (Hsa)

Further genes annotated to more specific terms (13):
- ALA1 (alanine--tRNA ligase)
- CDC48 (AAA family ATPase CDC48)
- CTA1 (catalase A)
- CTT1 (catalase T)
- HRP1 (Hrp1p)
- HRR25 (serine/threonine protein kinase HRR25)
- MLH2 (mismatch repair protein MLH2)
- MYO1 (myosin 1)
- NOP13 (Nop13p)
- RPT6 (proteasome regulatory particle base subunit RPT6)
- SOD2 (superoxide dismutase SOD2)
- TUB4 (gamma-tubulin)
- YLR001C (uncharacterized protein)
